# 17555561-Table2

Organism: Homo sapiens
Source: Harmonizome dataset GeneSigDB Published Gene Signatures
Set type: PubMedID
Association: gene-PubMedID associations by PubMedID of publication reporting gene signature
Measurement: association by data aggregation

Genes (1224):
A2M, AAK1, AASDH, ABCA10, ABCA2, ABCA5, ABCC9, ABI1, ABI2, ACAP2, ACKR3, ACSL1, ACSL5, ACTR2, ACVR1, ACVR2A, ACVR2B, ACYP2, ADA, ADAM12, ADAMTS2, ADAMTS9, ADAMTSL1, ADCY9, ADGRL4,
ADNP, ADPGK, AFAP1L1, AFF1, AGA, AGGF1, AGO4, AGTPBP1, AKAP10, AKAP12, AKAP5, AKAP7, AKR1B1, AKR1C2, AMPD3, AMY2B, ANAPC16, ANGPTL2, ANKIB1, ANKMY2, ANKRA2, ANKRD10, ANKRD18A, ANKRD31, ANXA4,
ANXA5, ANXA7, AP3S1, AP4E1, APBB2, APC, APH1B, APOL2, APOOL, AQP9, ARB2A, ARFIP1, ARHGAP12, ARHGAP15, ARHGAP17, ARHGAP26, ARHGAP28, ARHGEF10, ARHGEF12, ARHGEF3, ARID1A, ARID2, ARID5B, ARIH1, ARIH2,
ARL15, ARL2BP, ARL8B, ARLN, ASAH1, ASB3, ASPN, ATF1, ATF3, ATG14, ATG2B, ATG5, ATL3, ATP10D, ATP11B, ATP5F1D, ATP6V0E1, ATP6V1A, ATP6V1B2, ATP6V1C1, ATP7A, ATP8A1, ATP9A, ATP9B, ATXN1,
B2M, B3GNT2, BANK1, BBS2, BBS9, BBX, BCCIP, BCLAF1, BDH2, BEND6, BEND7, BFSP2, BHLHE41, BHMT, BICDL1, BLNK, BLOC1S2, BLOC1S6, BLTP1, BMAL1, BNC2, BNIP2, BPGM, BRD3, BRWD1,
BTBD1, BTBD2, BTG1, BTG3, BTK, BTN3A3, BTNL9, C12orf76, C19orf12, C1QTNF3, C1R, C2orf68, C3AR1, C5orf15, C7, C9orf72, CA3, CA4, CACNB4, CALCRL, CALD1, CAMSAP1, CAMSAP2, CAPN2, CAPN7,
CAPRIN2, CAPZA2, CASD1, CASK, CASP1, CASP3, CASP5, CAV1, CAVIN1, CBFB, CBLB, CCAR2, CCDC7, CCDC88A, CCDC93, CCL1, CCL18, CCL3L1, CCN2, CCNC, CCNDBP1, CCNE2, CCNL1, CCNT2, CCR5,
CCSER1, CD164, CD2, CD47, CD53, CD69, CD83, CD8A, CD93, CDC23, CDC42SE2, CDC50A, CDCA3, CDH11, CDX1, CDYL, CEBPD, CEMIP2, CEND1, CENPA, CENPC, CEP112, CEP20, CERKL, CERT1,
CFI, CFL2, CFLAR, CGGBP1, CHD2, CHD6, CHEK2, CHFR, CHKA, CHM, CHMP2B, CHN2, CHRM3, CHST1, CIBAR1, CIDEA, CILP, CLASP2, CLEC1A, CLEC2B, CLEC4A, CLIC2, CLIC4, CLIC5, CLK4,
CLTA, CLTCL1, CMKLR1, CNIH1, CNOT8, CNST, COG6, COL14A1, COL15A1, COL1A2, COL3A1, COL5A2, COL6A3, COL8A1, COL9A3, COX18, CPA3, CPD, CPE, CPVL, CREB1, CREB3L2, CREG1, CRLS1, CRTC1,
CSDE1, CSF2RB, CSGALNACT1, CSNK2A2, CSRP3, CSTA, CSTF2T, CSTF3, CTHRC1, CTLA4, CTNNAL1, CTNNB1, CTSC, CTSO, CTTNBP2NL, CUTC, CWF19L2, CXCL12, CXCL13, CXCR4, CYBB, CYFIP1, CYP2U1, CYP3A5, CYP4A11,
CYP4Z1, CYP8B1, CYRIA, CYRIB, CYYR1, DACT1, DAPK1, DCN, DCP1A, DCUN1D1, DCUN1D5, DDIT4L, DDX5, DDX59, DDX60L, DERL2, DGKH, DGKZ, DHRS3, DHX29, DICER1, DIDO1, DIPK2A, DLG1, DLX6,
DMAC1, DMGDH, DNAAF4, DNAH17, DNAH9, DNAJC11, DNAJC13, DNAJC27, DNAJC3, DOCK10, DOCK11, DOCK2, DOCK4, DPP8, DPY19L1, DPYSL2, DRAM1, DRAXIN, DSG3, DTWD1, DUSP1, DUSP22, DYNC1I2, E2F7, ECHDC1,
ECM2, ECPAS, ECT2, EDNRA, EDNRB, EFCAB14, EFEMP1, EFR3A, EGLN1, EGR2, EIF1B, EIF2AK2, EIF2AK3, EIF3C, EIF3M, EIF4B, ELAPOR2, ELF3, ELK3, ELMO1, ELN, ELOVL2, EMG1, EML1, EML4,
EMP1, ENAH, ENC1, ENOX2, ENTPD1, ENTPD7, EPAS1, EPS15, ERCC6L2, ERG, ERMARD, ERMP1, ERP27, ERP44, EVI2B, F10, F13A1, F2R, F2RL3, FAIM2, FAM13A, FAM171A1, FAM171B, FAM221A, FAM3C,
FAM91A1, FAR1, FAS, FASTKD2, FAT4, FBLN1, FBN1, FBXO21, FBXO38, FBXO8, FCER1A, FCGR2B, FCRL2, FER, FEZ1, FGD5, FGF7, FGFR1OP2, FGL2, FHIP2A, FILIP1, FMNL1, FMNL3, FMO1, FN1,
FNDC1, FNDC3A, FNDC3B, FNIP2, FNTA, FOS, FOXD3, FOXO3, FOXP1, FRMD6, FRZB, FSTL1, FUCA1, FUT4, FUT8, FYB1, FZD8, GAB1, GABARAPL1, GADD45A, GALC, GALNT1, GALNT10, GALNT15, GARRE1,
GARS1, GBF1, GBP1, GBP4, GCK, GEM, GGNBP2, GGTA1P, GIMAP6, GLIPR1, GLS, GLT8D1, GNA12, GNAI3, GNG11, GNG12, GNPDA1, GOLGA8A, GOLM2, GOLPH3, GOLT1B, GPAT4, GPATCH2, GPBP1, GPC6,
GPCPD1, GPIHBP1, GPR34, GPR65, GPRASP2, GPRC5B, GRK3, GTF2H2, GTF3C3, GUCY1A1, GYPA, GZMK, HADHB, HDAC4, HDAC7, HEBP1, HECA, HEG1, HEPH, HERC4, HERC5, HIVEP2, HLA-DOA, HLA-DPA1, HLA-DRA,
HLA-E, HMBOX1, HNRNPD, HOOK3, HOXD8, HSD17B1, HSPA14, HSPA5, HSPBAP1, HTR1B, HTRA1, IAH1, IDH1, IDI2, IFNAR1, IFNGR1, IFRD1, IFT122, IFT57, IGFBP3, IKZF1, IKZF3, IL15, IL18R1, IL2RA,
IL6ST, ILF3, IMPA1, INPP4A, INPP4B, INSM2, INTS15, INTS6L, IPO8, IPO9, IQCF2, IQGAP1, IQGAP2, IRAG2, IRF1, IRF2BP2, IRF8, IRGQ, ITGA9, ITGAV, ITGB1, ITGB2, ITGB6, ITM2A, ITM2B,
ITPR1, ITSN1, JAK2, JAM2, JCHAIN, JMJD1C, KATNA1, KBTBD2, KCNAB2, KCNF1, KCNJ8, KCNK2, KCTD20, KDELR3, KDM3A, KDM4C, KDM7A, KDSR, KHDC1, KIAA1191, KIDINS220, KITLG, KLF3, KLF4, KLF7,
KLF8, KLHDC8B, KLHL11, KLHL18, KLHL7, KMT2E, KRABD5, KRT24, KRT74, KSR1, KYNU, L3HYPDH, LAMA1, LAMB1, LAMP1, LAMP2, LAMTOR3, LANCL1, LAP3, LAPTM4A, LAS1L, LCP1, LDB2, LGALS3, LGMN,
LHFPL6, LIMA1, LINS1, LMAN2, LNX1, LOX, LPAR6, LPCAT2, LPIN2, LRPPRC, LRRC37A, LRRC8B, LRRC8C, LRRFIP1, LSM14A, LTB4R2, LUM, LY86, LYVE1, MAF, MALT1, MAN1A1, MAN1A2, MAN1C1, MAN2A1,
MAN2B2, MAP3K2, MAP3K7CL, MAP7D3, MAPK10, MAPK14, MAPRE2, MARCKS, MARCO, MARF1, MAT2B, MATN4, MATR3, MB21D2, MBIP, MBNL1, MBOAT2, MBP, MCF2L, MCM9, MDFIC, MEF2A, MEGF6, MEIS2, MEOX2,
MFNG, MFSD11, MFSD8, MID1, MIER1, MINDY3, MKLN1, MLLT10, MME, MMGT1, MMP16, MNDA, MORC3, MOXD1, MPC1, MPP1, MRC1, MRFAP1L1, MRPL19, MRS2, MRTFB, MS4A6A, MS4A6E, MTF1, MTHFD1L,
MTMR10, MTMR6, MTMR9, MTO1, MTR, MUC12, MUC15, MXRA5, MYCBP2, MYCL, MYD88, MYH10, MYL4, MYLIP, MYO15B, MYO1E, MYO5A, MYO5B, MYO9A, MYOF, MYRIP, MZF1, N4BP2L2, NANOG, NAPA,
NAPEPLD, NBEAL2, NCKAP1, NCOA2, NCOA3, NCOA4, NDP, NDRG1, NDUFA6, NECAP2, NEK1, NEK9, NEMF, NFATC1, NFATC2, NFE2L3, NID2, NIPAL2, NLRC3, NMI, NOL11, NOP53, NOTCH2, NR3C1, NRARP,
NRBF2, NREP, NRP1, NRP2, NT5E, NUDT4, NUP54, ODF2L, OGA, OGFOD3, OGT, OLFML2B, OLR1, OMA1, OMD, OR2A20P, OSBPL3, OSBPL8, OSBPL9, OSTM1, OTUD1, OXSR1, P2RX1, PAFAH1B2, PAG1,
PAK2, PAK4, PAM, PAN3, PANK4, PAPLN, PAPOLA, PAPSS1, PARD6G, PARP4, PATL2, PCCA, PCCB, PCDH18, PCID2, PCMTD1, PCOLCE, PDE4DIP, PDE5A, PDE7A, PDGFRA, PDHA2, PDHB, PDK4, PDLIM5,
PDZRN3, PEAR1, PELI1, PELO, PEX1, PEX2, PGBD2, PHF3, PHLDB2, PICALM, PIGK, PIGN, PIK3CA, PIK3R1, PIK3R5, PIM1, PIP4K2A, PITPNA, PITPNB, PLBD1, PLCB1, PLCG2, PLCL2, PLD1, PLEK,
PLEKHF2, PLEKHH2, PLPP3, PLSCR1, PLXDC2, PNISR, PNLIPRP2, PNMA2, POGLUT2, POLR3GL, PPARA, PPFIA1, PPFIBP2, PPIG, PPP1CC, PPP1R2, PPP2CB, PPP2R3C, PPP3CB, PPP3CC, PPT1, PRCP, PRELP, PREX2, PRICKLE2,
PRKAB2, PRKAR1A, PRKCH, PRKCI, PRNP, PROS1, PRPF40A, PRPSAP1, PRR29, PRRC2C, PSAP, PSEN1, PSMA3, PSPC1, PTAFR, PTPN22, PTPRC, PTPRF, PTPRJ, PTPRK, PUM2, QKI, QTMAN, RAB11FIP2, RAB20,
RAB23, RAB27B, RAB28, RAB2A, RAB32, RAB33A, RAB8B, RABGAP1L, RABGEF1, RALGAPB, RANGAP1, RAP1A, RAPGEF4, RAPGEF6, RARRES1, RASA1, RASA2, RASGEF1C, RASGRP3, RASSF5, RBM18, RBM25, RBMS1, RBMS3, RBPMS,
RC3H1, RCAN2, RCBTB1, RCBTB2, RCN2, RCOR3, RECK, RETREG1, REV1, REV3L, RFTN2, RGCC, RGL1, RGS1, RGS2, RHOA, RHOQ, RIN2, RINT1, RIPK4, RIPOR3, RLF, RLIM, RNASEL, RNF11,
RNF114, RNF115, RNF13, RNF141, RNF146, RNF169, RNF213, RNF34, RNF8, RNH1, ROCK2, RORA, RPAP2, RPL15, RPL27A, RPS23, RRAGC, RRM2B, RSBN1L, RSPO2, RSRP1, RSU1, RUVBL2, RYBP, S1PR1,
SART3, SASH1, SAT1, SATB1, SBF2, SCFD1, SCIN, SDHD, SEC24B, SEC24D, SEC31B, SEC62, SENP6, SENP8, SEPTIN7, SEPTIN8, SERPINB3, SERPINE2, SESN1, SETX, SFMBT2, SFN, SGCD, SGK1, SGMS1,
SH3BGRL, SH3GLB1, SHLD2, SIGLEC7, SIK3, SIRAL2, SIRPA, SIRT1, SKIC3, SLAMF8, SLC11A2, SLC12A3, SLC18B1, SLC1A2, SLC1A3, SLC25A27, SLC30A1, SLC30A6, SLC30A7, SLC31A1, SLC31A2, SLC35A5, SLC35B3, SLC35B4, SLC36A1,
SLC38A11, SLC41A2, SLC44A1, SLC6A15, SLC71A1, SLC8A1, SLC8A3, SLC9A6, SLC9A9, SLFN11, SLIT1, SLIT3, SLK, SLX9, SMAD2, SMAD4, SMARCAD1, SMCHD1, SMG1, SMIM15, SMIM20, SMPD1, SMPDL3A, SMYD2, SNAI2,
SNAPC3, SNCAIP, SNED1, SNTB2, SNX2, SNX25, SNX3, SOAT1, SOBP, SOCS2, SOCS5, SOD2, SON, SP100, SP140, SPAG4, SPARC, SPARCL1, SPATA33, SPATA7, SPATS2L, SPG21, SPIN1, SPOCK1, SPON1,
SPP2, SPTBN1, SRFBP1, SRP14, SRP68, SRPRB, SRPX, SSBP2, SSH2, SSPN, ST3GAL2, ST3GAL5, ST6GAL1, STAG2, STAM2, STARD3NL, STARD4, STARD9, STAT1, STEAP1, STEAP2, STIM1, STK10, STK17B, STK38,
STK38L, STX11, STX2, STX6, STXBP3, STXBP5, SUN1, SUPV3L1, SYNCRIP, SYNE1, SYNGR3, SYNPO2, SYPL1, SYT11, TAB2, TAC4, TACC1, TANK, TAOK1, TAP2, TARS3, TATDN2, TBC1D1, TBC1D23, TBC1D9,
TBK1, TCEA1, TCEA2, TCEAL7, TCEAL8, TCEAL9, TCERG1, TCF12, TCF4, TCL1A, TDO2, TDP2, TEC, TENT5A, TET2, TEX10, TFAP2A, TFEC, TGFBR1, TGOLN2, THAP12, THBD, THBS2, THRB, THSD1P1,
THSD7A, TIA1, TICAM2, TJP1, TLK1, TLR1, TLR2, TLR4, TLR7, TM4SF18, TM4SF19, TM9SF2, TMCC1, TMED2, TMEM123, TMEM169, TMEM229B, TMEM237, TMEM245, TMEM37, TMEM41B, TMF1, TMSB4X, TMX4, TNFRSF14,
TNKS, TNKS2, TNS3, TOP1, TOP2B, TOX, TP53BP2, TP63, TPP1, TPR, TPST1, TRAF3IP2, TRAF3IP2-AS1, TRAK1, TRAPPC11, TRGC1, TRIAP1, TRIM2, TRIM4, TRIM56, TRNAU1AP, TRPC1, TSC1, TSHZ3, TSPAN9,
TTC17, TTC19, TTC28, TTN, TTTY11, TTTY6, TUBGCP3, TXNRD1, UBA3, UBE2E2, UBE3A, UBL3, UBQLNL, UBR2, UBXN2B, UBXN4, ULK2, UNC50, UPRT, UQCRC2, URI1, USP15, USP16, USP25, USP9X,
UTP3, VAMP2, VAMP3, VAMP4, VCAM1, VCAN, VEGFC, VGLL4, VIM, VPS35, VPS41, VPS8, VSIG4, WASHC2A, WASL, WDR11, WDR20, WDR26, WDR44, WDR53, WDR7, WDR90, WLS, WNK1, WNT4,
WSCD1, XG, XIST, XPO4, YBX3, YPEL5, YTHDF3, YWHAQ, ZC3H8, ZC3HAV1, ZC4H2, ZCCHC14, ZCCHC24, ZDHHC17, ZDHHC21, ZDHHC3, ZEB1, ZEB2, ZFAND5, ZFP36L2, ZFP91, ZFX, ZFYVE9, ZKSCAN8, ZMAT3,
ZMYM4, ZMYM6, ZMYND11, ZMYND8, ZNF106, ZNF135, ZNF24, ZNF280D, ZNF302, ZNF333, ZNF41, ZNF423, ZNF436, ZNF449, ZNF451, ZNF507, ZNF521, ZNF704, ZNF75D, ZNF83, ZNF875, ZRANB1, ZSCAN32, ZZZ3

Study: PMID:17555561
Link: http://genesigdb.org/genesigdb/signaturedetail.jsp?signatureId=17555561-Table2
